Organism: Bos taurus
Source: Gene Ontology annotations
Aspect: molecular function
Evidence codes: IEA electronic annotation

Genes annotated directly (1):
- PLAUR: enables, IEA

GO term: urokinase plasminogen activator receptor activity
Combining with the urokinase plasminogen activator to initiate a change in cell activity.
Identifier: GO:0030377
Synonyms: U-plasminogen activator receptor activity; uPAR; urokinase plasminogen activator receptor
Parent terms: is a signaling receptor activity
